GLAFENINE
Homo sapiens, Probes & Drugs

Targets (28):
- ABCB11 (ATP binding cassette subfamily B member 11): biochemical pActivity 4.82; cellular pActivity 4.65
- ADORA2A (adenosine A2a receptor): biochemical pActivity 4.64
- ADORA3 (adenosine A3 receptor): biochemical pActivity 5.5
- ADRA1A (adrenoceptor alpha 1A): cellular pActivity 4.87
- ALDH1A1 (aldehyde dehydrogenase 1 family member A1): biochemical pActivity 4.4
- AMPC: biochemical pActivity 4.4
- CHRM1 (cholinergic receptor muscarinic 1): cellular pActivity 5.12
- CHRM2 (cholinergic receptor muscarinic 2): biochemical pActivity 5.37
- CYP3A4 (cytochrome P450 family 3 subfamily A member 4): biochemical pActivity 5.1
- GABRA1 (gamma-aminobutyric acid type A receptor subunit alpha1): biochemical pActivity 7.34
- GABRA2 (gamma-aminobutyric acid type A receptor subunit alpha2): cellular pActivity 4.77
- GABRB2 (gamma-aminobutyric acid type A receptor subunit beta2): cellular pActivity 4.77
- GABRG2 (gamma-aminobutyric acid type A receptor subunit gamma2): cellular pActivity 4.77
- HPGD (15-hydroxyprostaglandin dehydrogenase): biochemical pActivity 4.45
- HSD17B10 (hydroxysteroid 17-beta dehydrogenase 10): biochemical pActivity 4.5
- KCNH2 (potassium voltage-gated channel subfamily H member 2): biochemical pActivity 5.85
- KDM4E (lysine demethylase 4E): biochemical pActivity 4.45
- KDR (kinase insert domain receptor): biochemical pActivity 5.03
- MAPK1 (mitogen-activated protein kinase 1): biochemical pActivity 4.8
- MLNR (motilin receptor): biochemical pActivity 4.55
- OPRM1 (opioid receptor mu 1): biochemical pActivity 4.54
- PDE4A (phosphodiesterase 4A): biochemical pActivity 5.08
- PDE4D (phosphodiesterase 4D): biochemical pActivity 6.77
- PTGS1 (prostaglandin-endoperoxide synthase 1): biochemical pActivity 5.33
- PTGS2 (prostaglandin-endoperoxide synthase 2): biochemical pActivity 4.85
- SLC29A1 (solute carrier family 29 member 1 (Augustine blood group)): biochemical pActivity 5.09
- SLC6A2 (solute carrier family 6 member 2): biochemical pActivity 4.77
- TBXA2R (thromboxane A2 receptor): cellular pActivity 5.01
